muscular dystrophy-dystroglycanopathy type B15
Xenopus tropicalis, Alliance of Genome Resources disease annotations

A muscular dystrophy-dystroglycanopathy type B that has material basis in homozygous or compound heterozygous mutation in the DPM3 gene on chromosome 1q22.

Identifier: DOID:0112376
Synonyms: congenital muscular dystrophy, DPM3-related; MDDGB15; muscular dystrophy-dystroglycanopathy (congenital with impaired intellectual development), type B, 15
Parent terms: is a autosomal recessive disease; is a muscular dystrophy-dystroglycanopathy type B
Evidence codes: IEA electronic annotation

Associated genes (1):
- dpm3 (dolichyl-phosphate mannosyltransferase polypeptide 3): implicated via orthology, IEA based on DPM3 (Hsa)
